Organism: Homo sapiens
Source: DisGeNET, all sources
Class: Finding

Score 0.1 to 0.3 (11):
- SLC26A2 (solute carrier family 26 member 2)
- MUSK (muscle associated receptor tyrosine kinase)
- MYH3 (myosin heavy chain 3)
- PAX3 (paired box 3)
- PEX1 (peroxisomal biogenesis factor 1)
- TNNI2 (troponin I2, fast skeletal type)
- TPM2 (tropomyosin 2)
- MAFB (MAF bZIP transcription factor B)
- CILK1 (ciliogenesis associated kinase 1)
- RBM28 (RNA binding motif protein 28)
- PIEZO2 (piezo type mechanosensitive ion channel component 2)

Disease: Ulnar deviation of the hand or of fingers of the hand
UMLS: C4048199
